striated muscle tissue development (GO:0014706)
Drosophila melanogaster, FlyEnrichr library GO Biological Process GeneRIF Predicted zscore

Set type: genes predicted for the term from their co-expression with genes already linked to it

Genes (75):
- CrebA (Cyclic-AMP response element binding protein A)
- RasGAP1 (Ras GTPase activating protein 1)
- Atx2 (Ataxin-2)
- su(Hw) (suppressor of Hairy wing)
- hppy (happyhour)
- Hipk (Homeodomain interacting protein kinase)
- flfl (falafel)
- pasha (partner of drosha)
- Rap1 (Rap1 GTPase)
- Patronin (patronin)
- tara (taranis)
- robo1 (roundabout 1)
- cac (cacophony)
- loco (locomotion defects)
- kuz (kuzbanian)
- ec (echinus)
- sli (slit)
- syd (sunday driver)
- AP-2alpha (Adaptor Protein complex 2, alpha subunit)
- kay (kayak)
- zfh1 (Zn finger homeodomain 1)
- sdk (sidekick)
- Piezo (piezo)
- Axn (Axin)
- alpha-Spec (alpha Spectrin)
- mon2 (monensin sensitivity 2)
- trio (trio)
- ptc (patched)
- shot (short stop)
- puc (puckered)
- shn (schnurri)
- Ten-m (Tenascin major)
- Asx (Additional sex combs)
- brk (brinker)
- Traf4 (TNF-receptor-associated factor 4)
- bab2 (bric a brac 2)
- RtGEF (Rho-type guanine nucleotide exchange factor)
- unc-5 (unc-5)
- Pak3 (Pak3)
- Khc-73 (Kinesin heavy chain 73)
- pnr (pannier)
- kug (kugelei)
- Srrm1 (Serine-arginine repetitive matrix 1)
- kibra (kibra)
- Fur1 (Furin 1)
- pyd (polychaetoid)
- pnt (pointed)
- mbc (myoblast city)
- InR (Insulin-like receptor)
- RyR (Ryanodine receptor)
- Src42A (Src oncogene at 42A)
- mys (myospheroid)
- Vav (Vav guanine nucleotide exchange factor)
- LIMK1 (LIM domain kinase 1)
- Spt5 (Spt5)
- ct (cut)
- Sulf1 (Sulfated)
- trbl (tribbles)
- Dg (Dystroglycan)
- GEFmeso (Guanine nucleotide exchange factor in mesoderm)
- kto (kohtalo)
- bs (blistered)
- psq (pipsqueak)
- ppk28 (pickpocket 28)
- Dys (Dystrophin)
- Letm1 (Leucine zipper and EF-hand containing transmembrane protein 1)
- nompC (no mechanoreceptor potential C)
- Pvr (PDGF- and VEGF-receptor related)
- ush (u-shaped)
- klar (klarsicht)
- Snoo (Sno oncogene)
- Vps13 (Vacuolar protein sorting 13)
- zip (zipper)
- ssx (sister-of-Sex-lethal)
- fra (frazzled)
